regulation of lung blood pressure (GO:0014916)
Rattus norvegicus, miEAA, GO Annotations indirect mature

microRNAs (2):
rno-miR-494-3p rno-miR-99a-5p
